Hr83 (Hormone receptor 83)
Drosophila melanogaster, GTRD 18.06

Method: at least one ChIP-seq meta-cluster of the factor in the promoter, -1000 to +100 bp from the transcription start site

Bound genes (350):
aru, mol, Fem-1, Rack1, btsz, Cdk12, Tom7, lncRNA:CR46006, Gcn5, Mppe, su(w[a]), Sgs5, CG32115, bowl, mRpL41, Top1, CG32270, CG42379, CG13501, PIG-M, lncRNA:CR44757, Ubi-p63E, CG42637, Lamtor3, Aptx,
CG31075, aralar1, snoRNA:Me28S-A774b, dsd, CG7099, CG12643, CG34126, pigs, asRNA:CR43964, obst-A, CG13016, SNRPG, LRP1, RhoGEF2, CkIalpha, Ac78C, TRAM, fz2, mir-8, ND-ASHI, CG32512, moody, sds22, prage, lncRNA:CR45363,
GstE13, Brf, CG12299, RpL8, Hnf4, lncRNA:CR45618, rno, tai, asRNA:CR42254, CG10555, Tusp, CG32137, dar1, Bicra, Tdrd3, GAPcenA, RpS10b, Mapmodulin, asRNA:CR44512, RpL23, BEAF-32, Unr, CIA30, CG5973, RhoGAP68F,
lncRNA:CR44723, Pi3K21B, NTPase, lncRNA:CR44263, Doa, CG5611, ZnT63C, hoe2, Mkp3, lncRNA:CR44032, asRNA:CR45270, slv, hid, CR43670, CG8079, C15, RpS6, CG11857, Miro, CG2017, Fur1, Syx4, CG5910, Toll-7, snoRNA:Me28S-A774a,
FBgn0021818, lncRNA:CR45355, Vha13, Capr, CG4496, Spred, numb, bbg, Obp83g, E(spl)m2-BFM, CG17544, Vha16-5, Lon, unc-5, Dll, Apoltp, amon, Xbp1, JIL-1, scrib, CG31224, ttv, sut1, MED25, aos,
B52, CG44774, mri, Msp300, jbug, CG16762, Tob, asRNA:CR45136, lncRNA:CR43126, Hpf1, PNPase, CG8892, grh, ND-SGDH, stwl, Gmap, zf30C, CG2187, Mtl, yin, l(1)G0196, Trmt6, lncRNA:CR45463, FBgn0260441, Vps33B,
lncRNA:CR43493, tweek, RpS19a, Cnx99A, CG5335, snoRNA:Or-aca2, CG11537, Oatp30B, ec, Sk2, Elp6, Hsp27, CG14100, CG13531, Pgant1, CG13018, InR, CR33222, NLaz, lncRNA:CR31840, dikar, CG8360, CG32269, CG9021, lncRNA:CR45808,
CG34288, lncRNA:CR43650, chif, CG18128, Zfrp8, Rme-8, CG18507, Hmt4-20, Drip, E(spl)m3-HLH, COX7C, Adk2, Hs6st, CG6287, jp, LanB1, CG2246, sp3, tyf, CG14505, CG2930, Cul5, ver, crp, bbx,
FBgn0036999, CG7694, brm, Sec61alpha, PKD, FBgn0028336, Pepck1, Tip60, bys, msn, eIF2Bbeta, Sc2, Fas2, SNF4Agamma, l(1)G0320, Dyro, Dic1, dco, CG42380, ITP, Df31, CR15345, CG1888, Nup58, SAK,
Tl, CG2816, pdgy, stx, raskol, Msr-110, Sgsf, CG45087, Tmx3, FBgn0053199, lncRNA:CR44392, fws, Galphao, mrj, CG8320, Helz, papi, conv, tamo, prtp, asRNA:CR43257, fkh, sdt, Atpalpha, CG6006,
Ent2, ras, trio, Reg-5, Svil, Papss, CG11892, NC2alpha, Ac76E, Pex11ab, yem, CG8353, Gprk2, Gyc76C, dac, chb, lncRNA:CR45465, CG8372, FBgn0086031, kek4, msi, Traf4, mRpS10, fray, Regnase-1,
l(3)72Dn, CG12895, lncRNA:CR45585, CG18480, Sgs1, mir-4962, RpS28b, CG14968, l(2)k01209, CG8306, be, lncRNA:CR31044, fax, puc, CG2993, Gmppb, CG8997, Trp1, PIG-F, lncRNA:CR43704, osi, oys, CG34376, Moe, Nhe2,
sgll, mthl1, bin3, Lpin, Arl1, lncRNA:CR45755, Ctl2, mts, CG6785, bru2, CG42381, Rok, FBgn0033356, Ugalt, Paics, Sgt, aop, pkaap, SkpA, FASN1, pds5, hng3, lawc, CG13921, Rnp4F,
Daxx, yps, bmm, Cox17, Trf4-1, CG13631, Ing5, lncRNA:CR43626, CG3919, Art3, lncRNA:CR43644, CG7601, bcd, CG43139, CG42353, FucTA, Sodh2, CstF64, CG14757, lncRNA:CR45650, FBgn0259700, Hrb87F, Ino80, px, t-cup
